Organism: Mus musculus
Source: Gene Ontology annotations
Aspect: biological process
Evidence codes: IMP mutant phenotype; ISO sequence orthology; ISS sequence or structural similarity

Genes annotated directly (5):
- Clec4a1 (C-type lectin domain family 4, member a1): involved in, ISO
- Clec4a2 (C-type lectin domain family 4, member a2): involved in, ISS; ISO
- Clec4a3 (C-type lectin domain family 4, member a3): involved in, ISO
- Clec4a4 (C-type lectin domain family 4, member a4): involved in, ISO
- Wdfy4 (WD repeat and FYVE domain containing 4): acts upstream of or within positive effect, IMP PMID:30409884

Further genes annotated to more specific terms (13):
- Bcl2 (B cell leukemia/lymphoma 2)
- Eomes (eomesodermin)
- Gpr18 (G protein-coupled receptor 18)
- Ifng (interferon gamma)
- Igtp (interferon gamma induced GTPase)
- Irf1 (interferon regulatory factor 1)
- Lilrb4a (leukocyte immunoglobulin-like receptor, subfamily B, member 4A)
- Otud5 (OTU domain containing 5)
- Pax1 (paired box 1)
- Psmb11 (proteasome (prosome, macropain) subunit, beta type, 11)
- Satb1 (special AT-rich sequence binding protein 1)
- Tnfsf8 (tumor necrosis factor (ligand) superfamily, member 8)
- Tox (thymocyte selection-associated high mobility group box)

GO term: CD8-positive, alpha-beta T cell activation
The change in morphology and behavior of a CD8-positive, alpha-beta T cell resulting from exposure to a mitogen, cytokine, chemokine, cellular ligand, or an antigen for which it is specific.
Identifier: GO:0036037
Parent terms: is a alpha-beta T cell activation
Child terms with annotated genes: CD8-positive, alpha-beta T cell proliferation (1); CD8-positive, alpha-beta T cell differentiation (12)
